# isatin sulfonamide 34

Organism: Homo sapiens
Source: Probes & Drugs

Targets (4):
- CASP3 (caspase 3): biochemical pActivity 7.91; cellular pActivity 5.43
- CASP2 (caspase 2): biochemical pActivity 5.4
- CASP7 (caspase 7): inhibitor; biochemical pActivity 8.2
- CASP9 (caspase 9): inhibitor; biochemical pActivity 6.92
